Organism: Drosophila melanogaster
Source: FlyBase gene groups

Members (5):
EloB, Vhl, Roc1a, EloC, Cul2

Gene group: Vcb complex (VCB)
Identifier: FBgg0001732
